Organism: Rattus norvegicus
Source: miEAA, GO Annotations indirect mature

microRNAs (2):
- rno-miR-133a-5p
- rno-miR-141-3p

microRNA set: positive regulation of vascular associated smooth muscle contraction (GO:1904695)
